uterine carcinosarcoma
Mus musculus, Alliance of Genome Resources disease annotations

A uterine body mixed cancer that has material basis in both endometrial carcinoma and sarcoma.

Identifier: DOID:6171
Synonyms: Carcinosarcoma of uterus; malignant mixed mesodermal (Mullerian) tumor; malignant mixed Mullerian tumor; Malignant mixed Mullerian tumour of uterus; mixed mesodermal (Mullerian) tumor; mixed mullerian sarcoma of uterus
Parent terms: is a uterine body mixed cancer; is a carcinosarcoma
Evidence codes: IEA electronic annotation

Associated genes (3):
- Cdkn2a (cyclin dependent kinase inhibitor 2A): marker via orthology, IEA based on CDKN2A (Hsa)
- Cdkn2b (cyclin dependent kinase inhibitor 2B): marker via orthology, IEA based on CDKN2A (Hsa)
- Kit (Kit proto-oncogene receptor tyrosine kinase): marker via orthology, IEA based on KIT (Hsa)
